# cfa-miR-214

Organism: Canis lupus familiaris
Source: miRDB v6.0
Method: targets predicted by MirTarget, scored from 50 to 100; a score above 80 is most likely real

Predicted targets, score 80 to 90 (58):
- ABCB10 (ATP binding cassette subfamily B member 10)
- ACAD10 (acyl-CoA dehydrogenase family member 10)
- AKAP13 (A-kinase anchoring protein 13)
- AMMECR1L (AMMECR1 like)
- ARMH3 (armadillo like helical domain containing 3)
- ARRB1 (arrestin beta 1)
- BRMS1 (BRMS1 transcriptional repressor and anoikis regulator)
- C20H3orf18 (chromosome 20 C3orf18 homolog)
- CBL (Cbl proto-oncogene)
- CCDC141 (coiled-coil domain containing 141)
- CCNYL1 (cyclin Y like 1)
- COX14 (cytochrome c oxidase assembly factor COX14)
- CYB5R5 (cytochrome b5 reductase 5 (putative))
- DPF3 (double PHD fingers 3)
- EGFLAM (EGF like, fibronectin type III and laminin G domains)
- EHD4 (EH domain containing 4)
- ETS1 (ETS proto-oncogene 1, transcription factor)
- FAM78A (family with sequence similarity 78 member A)
- FGF14 (fibroblast growth factor 14)
- FNDC5 (fibronectin type III domain containing 5)
- HNRNPU (heterogeneous nuclear ribonucleoprotein U)
- HPSE2 (heparanase 2 (inactive))
- JPH1 (junctophilin 1)
- LOC100685403 (keratin-associated protein 2-3-like)
- LOC475707 (GPN-loop GTPase 1)
- LOC489911 (zinc finger protein 688-like)
- MAPK8 (mitogen-activated protein kinase 8)
- MED19 (mediator complex subunit 19)
- METTL8 (methyltransferase 8, tRNA N3-cytidine)
- MRC2 (mannose receptor C-type 2)
- MTMR3 (myotubularin related protein 3)
- NLRP3 (NLR family pyrin domain containing 3)
- NSUN4 (NOP2/Sun RNA methyltransferase 4)
- PHF6 (PHD finger protein 6)
- PHPT1 (phosphohistidine phosphatase 1)
- PLA2G12B (phospholipase A2 group XIIB)
- POMK (protein O-mannose kinase)
- PPP6C (protein phosphatase 6 catalytic subunit)
- PROSER1 (proline and serine rich 1)
- PSMD11 (proteasome 26S subunit, non-ATPase 11)
- PTER (phosphotriesterase related)
- QKI (QKI, KH domain containing RNA binding)
- RAPGEF6 (Rap guanine nucleotide exchange factor 6)
- RFX7 (regulatory factor X7)
- RNLS (renalase, FAD dependent amine oxidase)
- SLC16A1 (solute carrier family 16 member 1)
- SLC25A25 (solute carrier family 25 member 25)
- SMARCD1 (SWI/SNF related, matrix associated, actin dependent regulator of chromatin, subfamily d, member 1)
- STEAP3 (STEAP3 metalloreductase)
- TBL1XR1 (TBL1X/Y related 1)
- TMEM33 (transmembrane protein 33)
- TMEM72 (transmembrane protein 72)
- TMEM9B (TMEM9 domain family member B)
- TRIM66 (tripartite motif containing 66)
- TXN2 (thioredoxin 2)
- USP30 (ubiquitin specific peptidase 30)
- USP39 (ubiquitin specific peptidase 39)
- ZNF710 (zinc finger protein 710)

Predicted targets, score 90 to 100 (23):
- CIMAP1A (ciliary microtubule associated protein 1A)
- HOXD11 (homeobox D11)
- TOLLIP (toll interacting protein)
- HMG20A (high mobility group 20A)
- SCP2D1 (SCP2 sterol binding domain containing 1)
- SEC13 (SEC13 homolog, nuclear pore and COPII coat complex component)
- ADGB (androglobin)
- SEC24C (SEC24 homolog C, COPII coat complex component)
- MLXIP (MLX interacting protein)
- DNAJC11 (DnaJ heat shock protein family (Hsp40) member C11)
- GINS3 (GINS complex subunit 3)
- RUBCN (rubicon autophagy regulator)
- TANC2 (tetratricopeptide repeat, ankyrin repeat and coiled-coil containing 2)
- ATP2A3 (ATPase sarcoplasmic/endoplasmic reticulum Ca2+ transporting 3)
- TMEM248 (transmembrane protein 248)
- SNX12 (sorting nexin 12)
- DMXL2 (Dmx like 2)
- COP1 (COP1 E3 ubiquitin ligase)
- ZBTB10 (zinc finger and BTB domain containing 10)
- TMEM161B (transmembrane protein 161B)
- SLC8A1 (solute carrier family 8 member A1)
- IPO7 (importin 7)
- RAPGEFL1 (Rap guanine nucleotide exchange factor like 1)

Transcript models since retired from RefSeq, score 80 or more (139):
- XM_003640033
- XM_005617100
- XM_005617202
- XM_005617811
- XM_005618333
- XM_005618335
- XM_005618336
- XM_005618337
- XM_005618393
- XM_005618745
- XM_005619039
- XM_005619569
- XM_005620337
- XM_005620929
- XM_005621714
- XM_005621807
- XM_005621809
- XM_005624234
- XM_005624236
- XM_005624237
- XM_005624238
- XM_005625154
- XM_005625155
- XM_005625156
- XM_005625518
- XM_005625519
- XM_005627705
- XM_005627706
- XM_005628781
- XM_005629782
- XM_005629783
- XM_005630377
- XM_005630378
- XM_005630379
- XM_005631912
- XM_005631914
- XM_005631915
- XM_005633491
- XM_005634272
- XM_005634273
- XM_005634274
- XM_005636240
- XM_005636241
- XM_005636242
- XM_005636243
- XM_005636244
- XM_005636918
- XM_005636919
- XM_005636920
- XM_005637644
- XM_005639718
- XM_005639941
- XM_005640297
- XM_005640300
- XM_005640363
- XM_014106327
- XM_014106573
- XM_014106738
- XM_014106741
- XM_014107557
- XM_014107558
- XM_014107876
- XM_014108839
- XM_014108899
- XM_014109084
- XM_014109582
- XM_014109635
- XM_014109636
- XM_014109638
- XM_014109731
- XM_014110282
- XM_014110380
- XM_014110382
- XM_014110830
- XM_014110831
- XM_014111070
- XM_014111378
- XM_014112403
- XM_014112404
- XM_014112405
- XM_014112430
- XM_014112907
- XM_014113291
- XM_014114272
- XM_014114273
- XM_014115169
- XM_014115621
- XM_014116395
- XM_014116396
- XM_014116675
- XM_014116957
- XM_014116962
- XM_014117164
- XM_014117703
- XM_014120199
- XM_014120200
- XM_014120201
- XM_014120202
- XM_014120203
- XM_014120204
- XM_014120205
- XM_014120206
- XM_014120207
- XM_014120208
- XM_014120209
- XM_014120210
- XM_014120211
- XM_014120212
- XM_014120213
- XM_014120214
- XM_014120263
- XM_014120264
- XM_014120265
- XM_014120266
- XM_014121142
- XM_014121143
- XM_014121144
- XM_014121145
- XM_014121146
- XM_014121374
- XM_014122619
- XM_014122781
- XM_014122784
- XM_531772
- XM_532048
- XM_534280
- XM_535270
- XM_536182
- XM_537186
- XM_537623
- XM_541005
- XM_541565
- XM_542656
- XM_542722
- XM_545196
- XM_548558
- XM_845104
- XM_849111
- XM_856322
